Curated gene-disease associations, Comparative Toxicogenomics Database
Organism: Homo sapiens
Each line gives the genes, then the name.

IFNG (PMID 19203382); TNF (PMID 19203382) -> Arthritis, Infectious
CHRNG (PMID 16826520, 16826531); ERCC6 (PMID 18628313) -> Arthrogryposis
ERGIC1 (OMIM 208100) -> Arthrogryposis multiplex congenita neurogenic type
UBA1 (OMIM 301830); ZC4H2 (PMID 23623388) -> Arthrogryposis multiplex congenita, distal, X-linked
VIPAS39 (PMID 20190753); VPS33B (OMIM 208085) -> Arthrogryposis renal dysfunction cholestasis syndrome
CCN6 (OMIM 208230) -> Arthropathy, progressive pseudorheumatoid, of childhood
PRPS1 (OMIM 301835) -> Arts syndrome
CHRM3 (PMID 20197374) -> Ascites
GULO (PMID 30606963) -> Ascorbic Acid Deficiency
AGA (OMIM 208400) -> Aspartylglucosaminuria
DISC1 (PMID 17579608); SLC6A4 (PMID 18197083) -> Asperger Syndrome
CLEC1A (OMIM 614079); CLEC7A (OMIM 614079) -> Aspergillosis
IFT80 (PMID 17468754) -> Asphyxia
IFT80 (OMIM 611263) -> Asphyxiating Thoracic Dystrophy 2
IL2 (PMID 8635092) -> Asthenia
BSCL2 (PMID 26181198); GSTT1 (PMID 19303595); PLAU (PMID 18998460) -> Asthenozoospermia
PTGER2 (OMIM 208550); TBX21 (OMIM 208550) -> Asthma, Nasal Polyps, And Aspirin Intolerance
ATM (PMID 11507241, 11507245, 15177039, 15498871, 8958160) -> Ataxia Telangiectasia
MRE11 (OMIM 604391); PCNA (OMIM 615919) -> Ataxia Telangiectasia Like Disorder
APOA1 (PMID 18458655); APOB (PMID 18458655); TTPA (PMID 10896705, 11752462, 12470185, 15300460, 18458655) -> Ataxia with vitamin E deficiency
VAMP1 (OMIM 108600) -> Ataxia, Spastic, 1, Autosomal Dominant
KIF1C (OMIM 611302) -> Ataxia, Spastic, 2, Autosomal Recessive
MARS2 (OMIM 611390) -> Ataxia, Spastic, 3, Autosomal Recessive
SLC26A2 (OMIM 256050) -> Atelosteogenesis type 2
FLNB (PMID 14991055) -> Atelosteogenesis, type 1
HOXA1 (PMID 24239177) -> Athabaskan brainstem dysgenesis
KCNQ1 (OMIM 607554) -> Atrial Fibrillation, Familial, 3
KCNE2 (OMIM 611493) -> Atrial Fibrillation, Familial, 4
NPPA (OMIM 612201) -> Atrial Fibrillation, Familial, 6
KCNA5 (OMIM 612240) -> Atrial Fibrillation, Familial, 7
ZFHX3 (OMIM 613055) -> Atrial Fibrillation, Familial, 8
MYH6 (OMIM 614089) -> Atrial Septal Defect 3
TBX20 (OMIM 611363) -> Atrial Septal Defect 4
ACTC1 (OMIM 612794) -> Atrial Septal Defect 5
TLL1 (OMIM 613087) -> Atrial Septal Defect 6
GJA5 (OMIM 108770); NPPA (OMIM 615745) -> Atrial Standstill
PRKAR1A (OMIM 255960) -> Atrial myxoma, familial
GATA4 (OMIM 607941) -> Atrial septal defect 2
HR (OMIM 209500) -> Atrichia with Papular Lesions
GNAI2 (PMID 17277016); LMNA (PMID 10580070); TRPM4 (PMID 32681584, 33959666) -> Atrioventricular Block
